Organism: Homo sapiens
Source: CellMarker 2.0
Tissue: Bone marrow
Condition: Non-small Cell Lung Cancer

Marker genes (1):
- MPO (myeloperoxidase): experiment (PMID 31819035)

Cell type: Neutrophil, Bone marrow, Non-small Cell Lung Cancer
Cell Ontology: CL:0000775
Papers: Cancer-educated mesenchymal stem cells promote the survival of cancer cells at primary and distant metastatic sites via the expansion of bone marrow-derived-PMN-MDSCs. Cell death & disease 2019 (PMID 31819035)
